Organism: Homo sapiens
Source: Probes & Drugs

Targets (5):
- CYP1A2 (cytochrome P450 family 1 subfamily A member 2): biochemical pActivity 6.0
- CYP2C19 (cytochrome P450 family 2 subfamily C member 19): biochemical pActivity 5.3
- CYP2C9 (cytochrome P450 family 2 subfamily C member 9): biochemical pActivity 5.1
- CYP2D6 (cytochrome P450 family 2 subfamily D member 6 (gene/pseudogene)): biochemical pActivity 6.3
- HIF1A (hypoxia inducible factor 1 subunit alpha): biochemical pActivity 5.4

Compound: PD011361
